# adult fruitless pMP-g neuron

Organism: Drosophila melanogaster
Source: Alliance of Genome Resources curated wild-type expression

Adult fruitless neuron with its soma in the posterior brain (Cachero et al., 2010). There is one of these cells per hemisphere (Cachero et al., 2010).

Genes expressed here (1):
- fru (fruitless): (adult stage, in situ reporter) PMID:20832311

Identifier: FBbt:00110511
Synonyms: fru-pMP-g; pMP-g neuron
Parent terms: is a fruitless expressing neuron; is a adult CNS neuron
